Organism: Danio rerio
Source: Gene Ontology annotations
Aspect: cellular component
Evidence codes: IBA biological aspect of ancestor; IEA electronic annotation

Genes annotated directly (2):
- rsf1b.1 (remodeling and spacing factor 1b, tandem duplicate 1): part of, IEA
- rsf1a (remodeling and spacing factor 1a): part of, IEA; IBA

GO term: RSF complex
An ISWI complex that contains an ATPase subunit of the ISWI family (SNF2H in mammals) and an RSF1 homolog. It mediates nucleosome deposition and generates regularly spaced nucleosome arrays. In mammals, RSF is involved in regulation of transcription from RNA polymerase II promoters).
Identifier: GO:0031213
Synonyms: remodeling and spacing factor complex
Parent terms: is a ISWI-type complex
